Organism: Homo sapiens
Source: GenCC gene-disease validity submissions

Genes (1):
- SLC26A2 (solute carrier family 26 member 2): moderate (autosomal recessive, Ambry Genetics); supportive (autosomal recessive, Orphanet) PMID:20301493

Disease: atelosteogenesis type II
Identifier: MONDO:0009727
